# establishment of ER localization

Organism: Drosophila melanogaster
Source: Gene Ontology annotations
Aspect: biological process
Evidence codes: IMP mutant phenotype

The directed movement of the endoplasmic reticulum to a specific location.

Genes annotated directly (1):
- jagn (jagunal): involved in, IMP PMID:17389229

Identifier: GO:0051686
Synonyms: establishment of endoplasmic reticulum localization; establishment of ER localisation
Parent terms: is a endoplasmic reticulum localization; is a establishment of localization in cell; is a establishment of organelle localization
